Organism: Homo sapiens
Source: miEAA, miRPathDB GO Biological process mature

microRNAs (72):
- hsa-miR-223-3p
- hsa-miR-181a-5p
- hsa-miR-935
- hsa-miR-199a-5p
- hsa-miR-23a-3p
- hsa-miR-29a-3p
- hsa-miR-31-5p
- hsa-miR-106a-5p
- hsa-miR-146a-5p
- hsa-miR-200a-3p
- hsa-miR-7109-5p
- hsa-miR-126-3p
- hsa-miR-574-3p
- hsa-miR-138-5p
- hsa-miR-193b-3p
- hsa-miR-125a-5p
- hsa-miR-6074
- hsa-miR-148a-3p
- hsa-miR-6885-5p
- hsa-miR-17-5p
- hsa-miR-106b-5p
- hsa-miR-328-5p
- hsa-miR-182-5p
- hsa-miR-300
- hsa-miR-19a-3p
- hsa-miR-663a
- hsa-miR-26a-5p
- hsa-miR-15b-5p
- hsa-miR-4763-3p
- hsa-let-7b-5p
- hsa-miR-212-3p
- hsa-miR-6795-5p
- hsa-miR-1207-5p
- hsa-miR-155-3p
- hsa-miR-25-3p
- hsa-miR-92a-3p
- hsa-miR-449a
- hsa-miR-200c-3p
- hsa-miR-96-5p
- hsa-miR-3175
- hsa-miR-27a-3p
- hsa-miR-141-3p
- hsa-miR-26b-5p
- hsa-miR-5003-5p
- hsa-miR-194-5p
- hsa-miR-20a-5p
- hsa-miR-15a-5p
- hsa-miR-24-3p
- hsa-miR-200b-3p
- hsa-miR-125b-5p
- hsa-miR-410-3p
- hsa-miR-152-3p
- hsa-miR-203a-5p
- hsa-miR-19b-3p
- hsa-miR-4428
- hsa-miR-30a-5p
- hsa-miR-376c-3p
- hsa-miR-34a-5p
- hsa-miR-140-5p
- hsa-miR-363-3p
- hsa-miR-6755-5p
- hsa-miR-133a-3p
- hsa-miR-214-3p
- hsa-miR-6887-5p
- hsa-miR-20b-5p
- hsa-miR-429
- hsa-miR-155-5p
- hsa-miR-145-5p
- hsa-miR-6805-5p
- hsa-miR-22-3p
- hsa-miR-34c-5p
- hsa-miR-128-3p

microRNA set: signal transduction in response to DNA damage
